microRNA set: deoxyribodipyrimidine photo-lyase activity (GO:0003904)
Species: Homo sapiens
Database: miEAA, GO Annotations indirect mature

microRNAs (110):
- hsa-let-7a-5p
- hsa-let-7b-5p
- hsa-let-7c-5p
- hsa-let-7d-5p
- hsa-let-7e-5p
- hsa-let-7f-5p
- hsa-let-7g-5p
- hsa-let-7i-5p
- hsa-miR-103b
- hsa-miR-106b-5p
- hsa-miR-10a-5p
- hsa-miR-10b-5p
- hsa-miR-1193
- hsa-miR-1207-3p
- hsa-miR-1233-5p
- hsa-miR-1252-5p
- hsa-miR-1273h-5p
- hsa-miR-130b-3p
- hsa-miR-130b-5p
- hsa-miR-140-3p
- hsa-miR-149-3p
- hsa-miR-17-5p
- hsa-miR-186-3p
- hsa-miR-18a-3p
- hsa-miR-20a-5p
- hsa-miR-20b-5p
- hsa-miR-216b-3p
- hsa-miR-2276-5p
- hsa-miR-2277-3p
- hsa-miR-24-3p
- hsa-miR-2467-5p
- hsa-miR-30b-3p
- hsa-miR-3130-3p
- hsa-miR-3136-3p
- hsa-miR-3188
- hsa-miR-324-5p
- hsa-miR-33a-5p
- hsa-miR-340-5p
- hsa-miR-3612
- hsa-miR-3689a-3p
- hsa-miR-3689b-3p
- hsa-miR-3689c
- hsa-miR-370-5p
- hsa-miR-3927-3p
- hsa-miR-3939
- hsa-miR-3974
- hsa-miR-3975
- hsa-miR-4263
- hsa-miR-4284
- hsa-miR-4320
- hsa-miR-4458
- hsa-miR-4474-3p
- hsa-miR-4496
- hsa-miR-449b-3p
- hsa-miR-4500
- hsa-miR-4533
- hsa-miR-4643
- hsa-miR-4649-3p
- hsa-miR-4650-3p
- hsa-miR-4684-5p
- hsa-miR-4728-5p
- hsa-miR-4735-5p
- hsa-miR-4747-5p
- hsa-miR-4753-5p
- hsa-miR-4793-3p
- hsa-miR-485-5p
- hsa-miR-504-5p
- hsa-miR-5089-5p
- hsa-miR-513a-5p
- hsa-miR-5196-5p
- hsa-miR-519d-3p
- hsa-miR-532-3p
- hsa-miR-5582-5p
- hsa-miR-576-5p
- hsa-miR-580-5p
- hsa-miR-603
- hsa-miR-6069
- hsa-miR-6077
- hsa-miR-6124
- hsa-miR-6134
- hsa-miR-619-5p
- hsa-miR-642a-5p
- hsa-miR-650
- hsa-miR-6506-5p
- hsa-miR-651-3p
- hsa-miR-6730-5p
- hsa-miR-6734-3p
- hsa-miR-6752-3p
- hsa-miR-6768-3p
- hsa-miR-6778-5p
- hsa-miR-6779-5p
- hsa-miR-6780a-5p
- hsa-miR-6785-5p
- hsa-miR-6799-5p
- hsa-miR-6812-3p
- hsa-miR-6825-5p
- hsa-miR-6831-5p
- hsa-miR-6883-5p
- hsa-miR-6884-5p
- hsa-miR-6886-3p
- hsa-miR-6892-3p
- hsa-miR-7106-5p
- hsa-miR-7108-5p
- hsa-miR-7155-3p
- hsa-miR-8057
- hsa-miR-8064
- hsa-miR-8485
- hsa-miR-93-5p
- hsa-miR-938
- hsa-miR-98-5p
